Set: Ubiquitin mediated proteolysis
Species: Saccharomyces cerevisiae
Database: YeastEnrichr library KEGG 2019
Set type: genes taking part in a curated pathway

Genes (47):
APC4, RAD6, DOC1, SKP1, RAD28, CUL3, UBC7, CDC23, UBC12, APC5, APC1, HRD1, AOS1, UBA2, CDC27, TOM1, SWM1, UFD2, GRR1, CDC53, APC9, HUL5, RSP5, UBC8, UBC5,
UBC9, CDC34, UBC13, APC11, CDC4, UFD4, SIZ1, UBC6, APC2, UBA3, CDC26, CDC16, UBC4, ELC1, UBA1, HRT1, CDC20, UBC11, UBC1, CDH1, MET30, PRP19
